microRNA set: GO0008469 histone arginine n methyltransferase activity
Species: Mus musculus
Database: miEAA, miRWalk GO mature

microRNAs (3):
mmu-miR-15a-5p mmu-miR-425-5p mmu-miR-9-5p
